Organism: Homo sapiens
Source: Enrichr library PFOCR Pathways 2023
Set type: genes read from a pathway figure of a published paper
Resource: https://pfocr.wikipathways.org/

Genes (38):
APOD, APOO, AREG, ARL4C, ARSL, CDON, CLGN, CRAT, CSF2RB, CSF2RBP1, CXCL11, CYFIP1, ERBB3, HESX1, KRT14, LIPC, MAPRE3, MPZL1, MYCBP, NEFH, NPL, NPPB, PHB2, PHF3, RBM28,
RGS13, SDK2, SLC1A6, SLC25A2, SLC26A3, SMARCA2, STAMBPL1, TCN2, TNFSF4, UGDH, VARS1, YARS1, YIPF6

Gene set: PMC3581534 F7
Study: PMC3581534
